GO Cellular Component Annotations 2023
Organism: Homo sapiens
Source: Harmonizome
curated annotations of genes with cellular components

ARHGAP1, CLTCL1, KDR, NELL1, PTPN1 (sorting endosome; A multivesicular body surrounded by and connected with multiple tubular compartments with associated vesicles. (Gene Ontology, GO_0097443))
CCNE1, CCNE2 (cyclin E1-CDK2 complex; A protein complex consisting of cyclin E1 and cyclin-dependent kinase 2 (CDK2). Cyclins are characterized by periodicity in protein abundance throughout the cell cycle. Cyclin-dependent kinases represent a family of serine/threonine protein kinases that become active upon binding to a cyclin regulatory partner. (Gene Ontology, GO_0097134))
GRM1 (G protein-coupled receptor complex; A protein complex that contains G-protein coupled receptors. (Gene Ontology, GO_0097648))
B2M, LNPEP, PDLIM4, RAB32, RAB38 (early endosome lumen; The volume enclosed by the membrane of an early endosome. (Gene Ontology, GO_0031905))
APLP2, RAB31 (early phagosome membrane; The lipid bilayer surrounding an early phagosome. (Gene Ontology, GO_0036186))
MAP1A, MAP2 (primary dendrite)
CCNE2 (cyclin E2-CDK2 complex; A protein complex consisting of cyclin E2 and cyclin-dependent kinase 2 (CDK2). Cyclins are characterized by periodicity in protein abundance throughout the cell cycle. Cyclin-dependent kinases represent a family of serine/threonine protein kinases that become active upon binding to a cyclin regulatory partner. (Gene Ontology, GO_0097135))
NAA10, NAA11, NAA15, NAA16, NAA50 (NatA complex; A conserved complex that catalyzes the transfer of an acetyl group to an N-terminal Ser, Ala, Gly, or Thr residue of a protein acceptor molecule. In Saccharomyces the complex includes Nat1p and Ard1p, and may contain additional proteins. (Gene Ontology, GO_0031415))
SUCLA2, SUCLG1 (succinate-CoA ligase complex (ADP-forming); A heterodimeric enzyme complex, composed of an alpha and beta chain, most usually found in (but not limited to) bacteria. Functions in the TCA cycle, hydrolyzing succinyl-CoA into succinate and CoA, thereby forming ATP. (Gene Ontology, GO_0009361))
DDX4, MAEL, PIWIL4, TDRD9, TDRKH (piP-body; A P granule that contains the PIWIL4-TDRD9 module, a set of proteins that act in the secondary piRNA pathway. (Gene Ontology, GO_0071547))
RAB3A, SLC18A3, SYT1 (clathrin-sculpted acetylcholine transport vesicle membrane; The lipid bilayer surrounding a clathrin-sculpted acetylcholine transport vesicle. (Gene Ontology, GO_0060201))
CALCR, RAMP1, RAMP2, RAMP3 (amylin receptor complex)
HNRNPU (inactive sex chromosome)
DHDDS, NUS1P3 (dehydrodolichyl diphosphate synthase complex)
ADAM8, NCF1, NCF2, NCF4, PLA2G5 (phagolysosome; A membrane-bounded intracellular vesicle formed by maturation of an early phagosome following the ingestion of particulate material by phagocytosis; during maturation, phagosomes acquire markers of late endosomes and lysosomes. (Gene Ontology, GO_0032010))
FMR1, FXR1, FXR2, MAP2 (dendritic filopodium)
MAP1B, MAP2, MAPK8 (basal dendrite; A dendrite that emerges near the basal pole of a neuron. In bipolar neurons, basal dendrites are either on the same side of the soma as the axon, or project toward the axon. (Gene Ontology, GO_0097441))
PICALM, SNAP91 (extrinsic component of presynaptic membrane)
NSG2, SLC30A5, SLC30A7 (Golgi cis cisterna membrane)
RAB3A, SLC18A1, SLC18A2, SYT1, VAMP2 (clathrin-sculpted monoamine transport vesicle; A clathrin-sculpted lipid bilayer membrane-enclosed vesicle after clathrin release and containing monoamines. (Gene Ontology, GO_0070081))
HPS3, HPS5, HPS6 (BLOC-2 complex; A protein complex required for the biogenesis of specialized organelles of the endosomal-lysosomal system, such as melanosomes and platelet dense granules. The human complex contains the Hps3, Hps5, and Hps6 proteins; the mouse complex contains ru2 and ru. (Gene Ontology, GO_0031084))
ADGRV1, WHRN, RP2, USH2A (periciliary membrane compartment; A membrane domain at the base of cilia and flagella that is enriched in endocytosis-associated proteins and vesicles and that appears to function in regulating ciliary membrane homeostasis. (Gene Ontology, GO_1990075))
ST3GAL1 (Golgi trans cisterna membrane)
AP5B1, AP5M1, AP5S1, AP5Z1 (AP-5 adaptor complex; An AP-type membrane coat adaptor complex that in humans consists of beta5, zeta, mu5 and sigma5 subunits and is found associated with membranes in the endosomes; it is not clear whether AP-5 forms clathrin coats in vivo. (Gene Ontology, GO_0044599))
CYB5B, CYB5R3, MTARC1 (nitric-oxide synthase complex)
CDC14A, MKKS (kinociliary basal body)
CALCR, RAMP1 (amylin receptor complex 1)
PPIH, PRPF4 (U4/U6 snRNP; A ribonucleoprotein complex that contains base-paired U4 and U6 small nuclear RNAs. (Gene Ontology, GO_0071001))
EME1, EME2, MUS81, RAG1 (endodeoxyribonuclease complex)
CENPA, H2AC8, H2BC11, H4C9 (CENP-A containing nucleosome; A form of nucleosome located only at the centromere, in which the histone H3 is replaced by the variant form CENP-A (sometimes known as CenH3). (Gene Ontology, GO_0043505))
